Organism: Homo sapiens
Source: miEAA, GO Annotations indirect mature

microRNAs (136):
- hsa-miR-3183
- hsa-miR-8485
- hsa-miR-873-5p
- hsa-miR-6806-5p
- hsa-miR-765
- hsa-miR-4667-3p
- hsa-miR-7-5p
- hsa-miR-6842-5p
- hsa-miR-520a-5p
- hsa-miR-125b-5p
- hsa-miR-3915
- hsa-miR-515-5p
- hsa-miR-126-3p
- hsa-miR-3130-5p
- hsa-miR-6751-3p
- hsa-miR-500a-5p
- hsa-miR-6858-3p
- hsa-miR-517c-3p
- hsa-miR-3190-3p
- hsa-miR-1276
- hsa-miR-3691-3p
- hsa-miR-3914
- hsa-miR-6752-5p
- hsa-miR-616-5p
- hsa-miR-519e-5p
- hsa-miR-3928-3p
- hsa-miR-329-3p
- hsa-miR-4753-3p
- hsa-miR-1265
- hsa-miR-7515
- hsa-miR-6515-3p
- hsa-miR-4762-3p
- hsa-miR-4482-5p
- hsa-miR-3614-3p
- hsa-miR-6807-5p
- hsa-miR-6817-3p
- hsa-miR-517a-3p
- hsa-miR-130b-5p
- hsa-miR-3924
- hsa-miR-4710
- hsa-miR-373-5p
- hsa-miR-363-5p
- hsa-miR-525-5p
- hsa-miR-223-5p
- hsa-miR-483-3p
- hsa-miR-519d-5p
- hsa-miR-216a-5p
- hsa-miR-5699-5p
- hsa-miR-6849-3p
- hsa-miR-603
- hsa-miR-6792-3p
- hsa-miR-1295b-5p
- hsa-miR-335-5p
- hsa-miR-5011-5p
- hsa-miR-362-3p
- hsa-miR-6800-3p
- hsa-miR-6745
- hsa-miR-297
- hsa-miR-6795-3p
- hsa-miR-511-3p
- hsa-miR-6887-3p
- hsa-miR-3180-5p
- hsa-miR-1199-5p
- hsa-miR-4736
- hsa-miR-3941
- hsa-miR-6832-5p
- hsa-miR-5581-5p
- hsa-miR-6749-3p
- hsa-miR-3154
- hsa-miR-4779
- hsa-miR-4670-5p
- hsa-miR-542-5p
- hsa-miR-190a-3p
- hsa-miR-371b-5p
- hsa-miR-4692
- hsa-miR-216b-5p
- hsa-miR-5189-3p
- hsa-miR-4723-3p
- hsa-miR-7110-5p
- hsa-miR-501-5p
- hsa-miR-4768-5p
- hsa-miR-6769b-3p
- hsa-miR-3679-5p
- hsa-miR-4769-3p
- hsa-miR-5010-3p
- hsa-miR-7110-3p
- hsa-miR-1185-5p
- hsa-miR-5589-3p
- hsa-miR-567
- hsa-miR-411-5p
- hsa-miR-4297
- hsa-miR-4514
- hsa-miR-670-3p
- hsa-miR-4766-5p
- hsa-miR-3184-3p
- hsa-miR-657
- hsa-miR-3665
- hsa-miR-125a-3p
- hsa-miR-6732-5p
- hsa-miR-6893-5p
- hsa-miR-583
- hsa-miR-532-3p
- hsa-miR-3925-5p
- hsa-miR-6804-5p
- hsa-miR-3160-5p
- hsa-miR-6873-3p
- hsa-miR-3123
- hsa-miR-1179
- hsa-miR-4303
- hsa-miR-1470
- hsa-miR-148a-5p
- hsa-miR-6808-5p
- hsa-miR-192-3p
- hsa-miR-4267
- hsa-miR-136-5p
- hsa-miR-940
- hsa-miR-6770-5p
- hsa-miR-1228-3p
- hsa-miR-4691-5p
- hsa-miR-6867-5p
- hsa-miR-4469
- hsa-miR-4257
- hsa-miR-6502-3p
- hsa-miR-1304-3p
- hsa-miR-6124
- hsa-miR-6833-3p
- hsa-miR-1277-5p
- hsa-miR-1912-3p
- hsa-miR-495-5p
- hsa-miR-6077
- hsa-miR-23b-3p
- hsa-miR-2116-3p
- hsa-miR-6747-5p
- hsa-miR-2355-5p
- hsa-miR-6840-3p
- hsa-miR-5196-3p

microRNA set: NMDA selective glutamate receptor complex (GO:0017146)
